Organism: Homo sapiens
Source: ChEA3 tissue library, ovary
Content: genes co-expressed with the factor in samples of this tissue

Co-expressed genes (300):
RP11-81M19.3, RP11-529A4.7, UCHL1, RP11-61N20.3, FBL, RUVBL1, RP11-438P9.1, KPNA1, BARHL2, NCS1, RAB1B, NDUFB10, HOXA4, FABP5P1, YBX2, C19orf47, RP11-83M16.3, RPS2P7, RPS3, TIMM50, RPS16, TFPT, DLL3, FNDC10, RP11-73M18.2,
AMOTL2, HOXA2, CDCA5, RPS2P5, CH17-478G19.2, PA2G4, PSMD8, SYNGR3, RP11-483E23.4, TRIM44, MLF2, RASGEF1C, CS, RBM17, FABP5P7, FAM241B, NKX2-1, USP39, SUMO3, RP11-529A4.12, RAE1, RP11-163O19.8, NPW, FAM131C, RPS7P14,
PPP1R14A, STIP1, KCNE2, CDKN2A, SELENOV, ANKRD20A10P, PSMC4, KRT8, RP11-79P5.3, SUPT4H1, HMCES, CCNE1, TBPL2, FANCG, SAMD4B, NAP1L1P3, RP11-1012A1.4, RPS17P1, PSRC1, EID2, MBOAT7, MIS18A, CDKN3, TSEN34, GFER,
RPS2, SPINK2, RP1-249H1.3, SPINDOC, COPS3, RP11-324J13.1, MRPL37, CCNK, SNRPC, GSTM3P1, MED29, SNRPGP2, UBE2C, HMGA1P5, POLR2C, VTI1B, PAK4, RPL11, KRT18, AKIRIN2, RP11-10G12.1, PRMT5, IL11, TK1, BRF2,
F8A3, KRT18P28, ALG8, CTD-3162L10.5, POP4, PRDM13, ZWINT, HNRNPAB, PPDPF, MAD2L2, MEN1, PTTG1, EEF1A1P34, CCN1, AC079776.4, SNRPFP1, CTD-2033A16.2, RP11-796G6.1, GMPR2, PIMREG, BEX3, AP000350.10, CFL1, CDH24, YIF1B,
RP1-273G13.1, SF3B4, PGD, RP11-137J7.3, PIP4P1, RAB7A, DNAJC11, CHRAC1, RPL23AP69, EEFSEC, TLCD1, FOXM1, SMG8, SMARCD1, RNF208, H1-10, TRAPPC1, AC004754.3, EIF2AK1, CTCF, SOX1, RP11-715J22.1, SERTAD3, DUXAP4, DDX50P2,
PPIAP9, AC104534.3, DPM1, CENPH, CKS1BP3, RP11-215A19.2, EIF3FP3, KPNA2, RPL12P38, SPMAP2L, RTRAF, BTF3, EXOSC3P1, RNF145, SUPT16H, LRRC42, DLX4, THRSP, GTF3C4, RPL23AP96, RP11-983G14.3, BEX4, KCTD21, KLC2, RP11-1O7.1,
AP000580.1, RPS2P55, MAPRE1, FHL2, TMEM203, PDCD5, AC091654.7, CCDC177, KRT19P1, RPL23AP48, HCFC1R1, TM7SF2, MYBL2, RPS8P10, RBM42, PPIF, CDC37, DSCC1, RP11-3J10.7, NOAZFP, SSRP1, VDAC2, RPS9, ARMC10P1, POC1A,
PARP2, TMEM74, KHSRP, EEF1G, HM13, AC104843.3, SRP68, PRR11, IMPDH2, LARP6, TMEM185B, WDR5, RAB9B, OLFM2, PRPF19, RPL36AP15, NT5C, RPL36AP39, RPL36AP45, VDAC3, RP4-612B15.2, PRELID1P1, COX10, MRPS12, TRHDE,
EIF3EP1, HIRIP3, PHGDH, CDC7, STOML2, DNTTIP1, APBB1, POU4F1, RPL36A, ACTN1, ASF1B, TUBB4B, DPH5, CLPSL2, HMGN1, CAPNS1, ADK, RP11-630I5.1, HMGN1P35, APEX1, CLNS1A, KHDRBS1, THAP12P1, RP11-641D5.1, FABP5,
MAGOH, RP4-641G12.4, RP11-373E16.1, CKB, ULK4P3, KRT18P10, HINT2, TSLIG3B, GDPD5, STEAP1B, CSH1, TWNK, RPL5P9, PSMC1P1, DHFR, SNX12, EIF4A1P2, NCOR1P1, AURKA, POLR1E, SNRPD3, CTC-470C15.1, SKA2, EFHD1, BOD1,
HNRNPUL1, PSME3, C9orf40, GFRA3, RPL23AP97, NOC2L, UNG, HMGA1P8, PPIAP3, RPL5P29, CKS1BP7, PUM3, NCAPG2, RNF167, EIF4A1P10, RPL24P2, RP11-345J13.1, AC007919.18, PXN, SLC25A1, RPS24P8, HNRNPC, TRAF4, ARFIP2, RP11-5P18.10

Transcription factor: FOXD3 (forkhead box D3)
